# cytoplasmic microtubule

Organism: Nakaseomyces glabratus CBS 138
Source: Gene Ontology annotations
Aspect: cellular component
Evidence codes: IEA electronic annotation

Any microtubule in the cytoplasm of a cell.

Genes annotated directly (2):
- TUB2 (beta-tubulin): located in, IEA
- CAGL0M07898g: located in, IEA

Further genes annotated to more specific terms (4):
- CAGL0H09438g
- KAR3 (Kar3p)
- CAGL0I07029g
- CAGL0M02189g

Identifier: GO:0005881
Parent terms: is a microtubule; part of cytoplasm
Child terms with annotated genes: astral microtubule (3); cortical microtubule (3); cytoplasmic microtubule plus-end (2)
